Transcription factor: ZNF485 (zinc finger protein 485)
Species: Homo sapiens
Database: ChEA3 tissue library, muscle
Content: genes co-expressed with the factor in samples of this tissue

Co-expressed genes (300):
ADCY9, EML2, MAPK9, RP11-1198D22.1, PLEKHJ1, AC069542.1, DACT3, AC074019.2, AL132640.1, RP11-413E1.2, AC090154.1, AC073657.1, CH17-60O17.11, IGHVII-44-2D, RP11-345J4.3, AC073072.1, AC007347.1, CTB-159G17.3, RP11-347C12.3, AC093826.1, INTS10, KCTD9P1, AC079781.7, FTLP6, AC004824.1,
AC004824.2, KIAA0586, AC005086.2, RP11-124D2.7, ABCA10, LRMDA, IGHVII-30-43, AL354828.2, AL645728.1, AL691477.1, IGHVII-23-1, EIF5AP4, EIF4E2P1, AC005730.2, KRTAP9-6, NDUFA5P11, RP11-346I3.2, CCDC57, RP11-367E12.4, AC008759.1, ATCAY, CD6, LINC01347, IGHVII-20-3, RP11-16E23.4,
AC131263.1, OR8R1P, ETF1P2, NSG1, AC004953.1, RP11-17G11.1, IZUMO2, AC005086.1, AL353898.1, RP11-624J6.2, AOC4P, SMG1P5, RP11-75L1.6, NECTIN4-AS1, AC136352.3, AC008914.1, AL353662.1, PEX5L, RP11-34P1.1, TMEM145, AL590762.10, GUSBP3, RP11-129G17.2, RTP3, RP11-44D5.1,
ELOCP33, SLC68A1, RP11-1070B7.1, DNAL1, MGC2752, TOR3A, C5AR1, TMEM105, EFCAB7, NPIPB6, INGX, AC079780.3, RPL7L1P12, LIPJ, AP001052.1, SENP7, YES1P1, AC013474.4, RP11-111E14.2, MPZL2, RP11-288H12.3, RP11-294C11.7, ARL5C, SPPL2C, SLC25A6P5,
ST13P11, PON1, RP3-393E18.3, PRSS40A, SFI1, WFDC11, HRNR, GIMAP2, CLEC1A, PNLIPRP1, ZNF567, UBR5, RP11-315D13.1, ANKRD36C, RPL7P41, ANKRD36B, GINS3, HEMK1, RP11-426K3.1, TCEA1P2, PKD2L2, AC007326.1, OR13D1, VAV1, RP11-339B9.1,
TRHR, RP11-1070B7.3, RICTOR, OR13D3P, DUOX1, MAP4K1, ABCA8, KIF19, RP11-730A19.5, TTLL10, FABP7P1, C9orf153, SNX18P12, RP11-341G2.3, FSD1L, SLC25A21, AC016712.1, CTSW, RPS27P1, GABPB2, EIF4HP1, CDY3P, AL365202.1, RP11-551L14.4, C9orf85,
RP11-712B9.5, ZFP30, DENND4A, RP11-58E21.1, AC107081.1, RP4-814D15.1, PDE4D, ZNF781, SLAMF6, PPARGC1A, RPL18AP2, DAND5, KCNN3, NR5A2, TERB1, RP3-509L4.3, AC011330.5, ARL17B, ITM2BP1, AMOTL1, SMG1P1, MILR1, RBM44, SLC68A2P, RP11-648O15.1,
APOC4, RIF1, RP11-1113L8.6, HSCB, CFAP100, DNAH1, ATP6V0A1, FAT2, GUSBP2, EMC3-AS1, ZNF101P2, CDH18, BUD13P1, NOVA1, RP11-154D3.1, SLC52A1, AC010287.1, CTD-2525I3.8, RP11-47G11.2, PIGB, HLA-DQB1, AC006978.6, MYO5C, SPDYE21, SYNE2,
RP11-667K14.8, SPAG9, MESTP1, RP11-123C5.5, AC110299.5, SMG1P4, RP13-198D9.4, CIITA, TAF1, RP11-428P16.2, MKRN5P, RNLS, SETDB2, PGPEP1, ABCA6, RP11-274B21.1, FAM181A, CHD2, STRN3, ANO2, CYP51A1P3, SNX29P2, NAA25, FCF1P5, ZNF396,
LONRF3, CRYBA1, KCNJ13, GIMAP5, SDCBPP1, INPP5B, RP5-1198O20.5, RPA4, CTD-2547L16.3, SPIB, AL513412.1, ZBTB43, DBIL5P, SMG1P3, RALGAPA1P1, BEST3, VPS13B, CEP112, XRN1, RASGRP3, CTC-454I21.3, PCNT, NPIPB4, BRDT, OR2A2,
AGBL3, ZNF283, AK7, RPS6P20, IL12RB1, NPAT, HPRT1P3, RP11-333E13.4, UBE2Q2P2, HERC2P9, POLK, ITGAD, ADAM3B, GCNA, USP31, COL19A1, RAPGEF5, AC009977.1, PROKR2, RPL7P14, ZNF385D, NR4A3, HOOK3, ASB17, RP11-255M6.1,
DNAH11, RP3-419C19.2, ATAD2B, RP4-744I24.4, RSPH10B2, STARD9, IL12RB2, ATP1A4, CTD-2026D20.3, ATP8B5P, AOAH, UTRN, DENND6A, AC110926.4, NODAL, DDX10P1, GPR82, KCNA1, RP11-740N7.3, RORA, FANCC, ALDH7A1P2, TANGO2, TAS2R13, KDM7A
